Organism: Rattus norvegicus
Source: Gene Ontology annotations
Aspect: molecular function
Evidence codes: IBA biological aspect of ancestor; IDA direct assay; IEA electronic annotation; ISO sequence orthology

Genes annotated directly (9):
- Gtf3c3: enables, IBA; IEA; ISO
- Gtf3c2: enables, IBA; ISO
- Gtf3a: enables, IDA PMID:11814676
- Gtf3c5: enables, ISO
- Gtf3c6: enables, IEA; ISO
- Gtf3c4: enables, IEA; ISO
- Tbp (TATA box binding protein): enables, ISO
- Gtf3c1: enables, IBA; ISO
- Snapc4 (small nuclear RNA activating complex, polypeptide 4): enables, IEA; ISO

GO term: RNA polymerase III general transcription initiation factor activity
A general transcription initiation factor activity that contributes to transcription start site selection and transcription initiation of genes transcribed by RNA polymerase III. Factors required for RNA polymerase III transcription initiation include TFIIIA, TFIIIB and TFIIIC. RNA polymerase III transcribes genes encoding short RNAs, including tRNAs, 5S rRNA, U6 snRNA, the short ncRNA component of RNases P, the mitochondrial RNA processing (MRP) RNA, the signal recognition particle SRP RNA, and in higher eukaryotes a number of micro and other small RNAs, though there is some variability across species as to whether a given small noncoding RNA is transcribed by RNA polymerase II or RNA polymerase III.
Identifier: GO:0000995
Synonyms: RNA polymerase III general initiation factor activity
Parent terms: is a general transcription initiation factor activity
